Organism: Caenorhabditis elegans
Source: Gene Ontology annotations
Aspect: biological process
Evidence codes: IMP mutant phenotype

Genes annotated directly (2):
- nubp-1 (Cytosolic Fe-S cluster assembly factor NUBP1 homolog): involved in, IMP PMID:23807208
- ttx-1 (Homeobox protein ttx-1): involved in, IMP (occurs in AFD) PMID:11580895; IMP (occurs in AFD) PMID:2428682

Further genes annotated to more specific terms (2):
- dyf-5 (Serine/threonine-protein kinase dyf-5)
- osm-3 (Osmotic avoidance abnormal protein 3)

GO term: regulation of non-motile cilium assembly
Any process that modulates the frequency, rate or extent of non-motile cilium assembly.
Identifier: GO:1902855
Parent terms: is a regulation of cilium assembly
Regulates: regulates non-motile cilium assembly
Child terms with annotated genes: negative regulation of non-motile cilium assembly (2); positive regulation of non-motile cilium assembly (2)
